Inflammatory Response Pathway(Mus musculus)
Mus musculus (genes given as human orthologs), Harmonizome dataset WikiPathways Pathways 2014

Link: http://www.wikipathways.org/instance/WP458_r78438
Set type: pathway

Genes (30):
- CD28 (CD28 molecule)
- CD40 (CD40 molecule)
- CD40LG (CD40 ligand)
- CD80 (CD80 molecule)
- CD86 (CD86 molecule)
- COL1A1 (collagen type I alpha 1 chain)
- COL1A2 (collagen type I alpha 2 chain)
- COL3A1 (collagen type III alpha 1 chain)
- FN1 (fibronectin 1)
- IFNG (interferon gamma)
- IL2 (interleukin 2)
- IL2RA (interleukin 2 receptor subunit alpha)
- IL2RB (interleukin 2 receptor subunit beta)
- IL2RG (interleukin 2 receptor subunit gamma)
- IL4 (interleukin 4)
- IL4R (interleukin 4 receptor)
- IL5 (interleukin 5)
- IL5RA (interleukin 5 receptor subunit alpha)
- LAMA5 (laminin subunit alpha 5)
- LAMB1 (laminin subunit beta 1)
- LAMB2 (laminin subunit beta 2)
- LAMC1 (laminin subunit gamma 1)
- LAMC2 (laminin subunit gamma 2)
- LCK (LCK proto-oncogene, Src family tyrosine kinase)
- THBS1 (thrombospondin 1)
- THBS3 (thrombospondin 3)
- TNFRSF1A (TNF receptor superfamily member 1A)
- TNFRSF1B (TNF receptor superfamily member 1B)
- VTN (vitronectin)
- ZAP70 (zeta chain of T cell receptor associated protein kinase 70)
